Gene set: BRAFT complex
Species: Homo sapiens
Database: Harmonizome dataset CORUM Protein Complexes
Link: http://mips.helmholtz-muenchen.de/genre/proj/corum/complexdetails.html?id=244
Set type: protein complex
Association: protein-protein complex associations from curated complexes
Measurement: association by literature curation

Genes (13):
- RMI1 (RecQ mediated genome instability 1)
- FANCF (FA complementation group F)
- FANCL (FA complementation group L)
- FANCG (FA complementation group G)
- RPA3 (replication protein A3)
- FANCC (FA complementation group C)
- MLH1 (mutL homolog 1)
- TOP3A (DNA topoisomerase III alpha)
- FANCA (FA complementation group A)
- RPA2 (replication protein A2)
- FANCE (FA complementation group E)
- RPA1 (replication protein A1)
- BLM (BLM RecQ like helicase)
